Organism: Mus musculus
Source: miEAA, NPInter precursor

microRNAs (1):
- mmu-mir-212

microRNA set: IgE-FcεRI
